microRNA set: peroxisome proliferator activated receptor signaling pathway (GO:0035357)
Species: Homo sapiens
Database: miEAA, GO Annotations indirect mature

microRNAs (210):
hsa-let-7b-5p, hsa-let-7c-5p, hsa-let-7d-5p, hsa-miR-1-3p, hsa-miR-105-5p, hsa-miR-10a-5p, hsa-miR-10b-5p, hsa-miR-1180-5p, hsa-miR-1185-5p, hsa-miR-1226-3p, hsa-miR-1227-3p, hsa-miR-128-3p, hsa-miR-129-5p, hsa-miR-1295b-5p, hsa-miR-130a-3p, hsa-miR-130b-3p, hsa-miR-137-3p, hsa-miR-138-5p, hsa-miR-142-5p, hsa-miR-146a-3p, hsa-miR-1538, hsa-miR-16-5p, hsa-miR-181a-5p, hsa-miR-181b-5p, hsa-miR-181c-5p,
hsa-miR-181d-5p, hsa-miR-182-5p, hsa-miR-185-5p, hsa-miR-1912-3p, hsa-miR-192-5p, hsa-miR-193a-3p, hsa-miR-193b-3p, hsa-miR-196a-3p, hsa-miR-1976, hsa-miR-200b-3p, hsa-miR-200c-3p, hsa-miR-20a-5p, hsa-miR-20b-5p, hsa-miR-2115-5p, hsa-miR-215-5p, hsa-miR-218-5p, hsa-miR-22-3p, hsa-miR-23a-3p, hsa-miR-23b-3p, hsa-miR-2681-5p, hsa-miR-26a-5p, hsa-miR-27a-3p, hsa-miR-27b-3p, hsa-miR-296-3p, hsa-miR-301a-5p,
hsa-miR-301b-5p, hsa-miR-3120-3p, hsa-miR-3121-3p, hsa-miR-3123, hsa-miR-3158-5p, hsa-miR-3160-5p, hsa-miR-3179, hsa-miR-3180-5p, hsa-miR-3185, hsa-miR-3190-5p, hsa-miR-3191-5p, hsa-miR-3200-3p, hsa-miR-320a-3p, hsa-miR-324-3p, hsa-miR-324-5p, hsa-miR-329-3p, hsa-miR-335-5p, hsa-miR-339-5p, hsa-miR-340-3p, hsa-miR-34a-5p, hsa-miR-3613-3p, hsa-miR-362-3p, hsa-miR-3622a-3p, hsa-miR-3622b-3p, hsa-miR-369-3p,
hsa-miR-3692-3p, hsa-miR-374a-5p, hsa-miR-374c-5p, hsa-miR-377-3p, hsa-miR-377-5p, hsa-miR-378a-5p, hsa-miR-3919, hsa-miR-3921, hsa-miR-3926, hsa-miR-3940-3p, hsa-miR-423-3p, hsa-miR-4252, hsa-miR-4258, hsa-miR-4262, hsa-miR-429, hsa-miR-4421, hsa-miR-4433a-3p, hsa-miR-4471, hsa-miR-452-5p, hsa-miR-4528, hsa-miR-4537, hsa-miR-455-3p, hsa-miR-4653-5p, hsa-miR-4667-3p, hsa-miR-4676-3p,
hsa-miR-4684-5p, hsa-miR-4722-3p, hsa-miR-4724-3p, hsa-miR-4733-3p, hsa-miR-4734, hsa-miR-4745-3p, hsa-miR-4750-3p, hsa-miR-4766-5p, hsa-miR-4769-3p, hsa-miR-4786-5p, hsa-miR-4793-3p, hsa-miR-486-3p, hsa-miR-488-5p, hsa-miR-5007-3p, hsa-miR-508-5p, hsa-miR-519d-5p, hsa-miR-520a-5p, hsa-miR-525-5p, hsa-miR-539-5p, hsa-miR-544a, hsa-miR-548a-5p, hsa-miR-548ab, hsa-miR-548ad-5p, hsa-miR-548ae-5p, hsa-miR-548ak,
hsa-miR-548am-5p, hsa-miR-548ap-5p, hsa-miR-548aq-5p, hsa-miR-548ar-5p, hsa-miR-548as-5p, hsa-miR-548au-5p, hsa-miR-548av-5p, hsa-miR-548ay-5p, hsa-miR-548b-5p, hsa-miR-548bb-5p, hsa-miR-548c-5p, hsa-miR-548d-5p, hsa-miR-548e-5p, hsa-miR-548h-5p, hsa-miR-548i, hsa-miR-548j-5p, hsa-miR-548k, hsa-miR-548l, hsa-miR-548o-5p, hsa-miR-548s, hsa-miR-548w, hsa-miR-548y, hsa-miR-5571-5p, hsa-miR-559, hsa-miR-5590-3p,
hsa-miR-5699-3p, hsa-miR-574-3p, hsa-miR-593-3p, hsa-miR-596, hsa-miR-604, hsa-miR-605-5p, hsa-miR-6086, hsa-miR-615-3p, hsa-miR-645, hsa-miR-647, hsa-miR-6499-3p, hsa-miR-6511a-3p, hsa-miR-6511b-3p, hsa-miR-6512-3p, hsa-miR-6516-5p, hsa-miR-652-3p, hsa-miR-654-3p, hsa-miR-655-3p, hsa-miR-658, hsa-miR-660-3p, hsa-miR-6720-5p, hsa-miR-6727-3p, hsa-miR-6732-3p, hsa-miR-6740-3p, hsa-miR-6744-5p,
hsa-miR-6747-3p, hsa-miR-6750-5p, hsa-miR-6762-3p, hsa-miR-6765-3p, hsa-miR-6768-5p, hsa-miR-6771-3p, hsa-miR-6772-3p, hsa-miR-6782-3p, hsa-miR-6817-5p, hsa-miR-6818-3p, hsa-miR-6822-5p, hsa-miR-6827-3p, hsa-miR-6846-3p, hsa-miR-6849-3p, hsa-miR-6859-3p, hsa-miR-6864-5p, hsa-miR-6885-3p, hsa-miR-6895-3p, hsa-miR-7106-5p, hsa-miR-7112-5p, hsa-miR-7114-3p, hsa-miR-744-5p, hsa-miR-7515, hsa-miR-766-3p, hsa-miR-769-5p,
hsa-miR-7702, hsa-miR-7703, hsa-miR-7853-5p, hsa-miR-8054, hsa-miR-8059, hsa-miR-889-5p, hsa-miR-892c-3p, hsa-miR-92b-3p, hsa-miR-935, hsa-miR-96-5p
